ZSCAN23 (zinc finger and SCAN domain containing 23)
Homo sapiens, ChEA3 tissue library, breast

Content: genes co-expressed with the factor in samples of this tissue

Co-expressed genes (300):
DIPK1A, BBS7, GNPDA2, YOD1, ZKSCAN8P1, DIS3, ROS1, LUZP1, TMX3, FBXO30, MSANTD4, RTTN, SEPTIN10, PRSS12, GOPC, DSE, CD109, AHNAK2, FAM135A, FNDC3A, LIG4, SGMS2, CLIP4, SLC16A1, MAP3K4,
EXTL2, PPP4R1, PKN2, CHM, NDFIP2, FMNL2, LDHB, HYCC1, TNFRSF10D, GLS, MET, TRAPPC11, HSD17B12, COL4A6, ELL2, RECQL, SLC10A5, C5orf24, FASTKD1, SDHAF3, NAB1, CEP170, ZC3H12C, JRKL, ATP10D,
RNF217, PHLDB2, NCR3LG1, SERPINB8, HOXA1, KLF5, LINC02693, ABCB10, EOGT, HSPA4L, SKIC3, KDSR, TCP11L1, BNC1, ITGB1, DESI2, TBC1D19, OTUD4, EXT2, GBE1, BIVM-ERCC5, DSG2, TMED5, PAQR3, ZNF770,
LRRC40, TMTC1, B3GNT5, RRAS2, USO1, OXSR1, SLFN12, IPO9, MTMR2, F3, SGCB, GUF1, SMARCAD1, CLIC4, RP11-751K21.1, SLC39A10, ACSL4, SAMD8, ZBTB38, KPNA3, GALNT2, SLC22A15, TLCD3A, PON2, UBR1,
ARSJ, RAB3GAP2, CRIM1, AJUBA, SLC20A1, FAM169A, TNPO1, ADGRA3, RBFOX2, PVR, GNG12, DNM1L, LANCL1, SLC35D1, TMEM237, SLC6A15, EFCAB7, OBI1, SLC30A1, ZNF658, ADAM21, MCF2, GNAI1, IPO7, SNX7,
AGPS, CRYBG3, DCBLD2, TLL1, IMPA1, HAUS6, VPS4B, CAPRIN2, EIF2AK4, FRMD6, HEATR1, PDZD8, GSDME, TRMT11, WWC2, LMAN1, STARD4, TRNP1, ZDBF2, SLC36A4, IL18, FRRS1, MYO1E, AC090094.1, RADX,
PRRG1, SLC71A1, ANXA8, DEPDC7, EHBP1, SLC9B2, FAT1, UBLCP1, CAB39, CAPN2, PGM1, TNFRSF10B, SLC18B1, FHOD3, ITGA3, DZIP1, DCBLD1, FNDC3B, WASHC4, PKD2, WDCP, UTP25, HNRNPA1P33, ATP11B, ALKBH8,
EXOC6B, CSRP2, FAM3C, GART, RWDD4, CTSC, PLS3, ZFYVE9, SERPINB5, PIGCP1, DNAJB4, TAS2R3, MPZL1, UBA6, ADSS2, IGF2BP2, NLRP3P1, NCKAP1, SPCS3, SACS, SLC38A2, MLLT11, SLC5A3, YAP1, UBA3,
CAST, RNF145, SLC35F2, SDE2, KLF12, TRPC1, OSBPL3, POGLUT2, NOC3L, PIKFYVE, IL20RB, SLC44A5, PTPN14, GLMN, RP11-500M8.7, AMOTL1, LIMA1, ETAA1, WDFY2, ASCC3, SLK, DSG3, ABCE1, EMC1, SAMD9,
CDK14, EDEM1, MOCOS, TNFRSF10A, NDEL1, ERCC6, MFAP3, YTHDC2, BMAL1, ERC1, ZNF112, SH3GLB1, CCDC138, TES, TUT4, FER, CAMSAP2, SGTB, SLFNL1, ANXA2, FAN1, OGFOD1P1, TSLIG3A, ADH5, GLT8D1,
CAV1, KYAT3, AVPI1, PIGN, FSTL3, EVC, RAB40A, USP24, INPP1, CALU, POLR2B, IQCJ-SCHIP1, RBMS2, USP45, USP25, SACM1L, MTCO1P55, FGD6, G3BP2, TGFBR2, CHST3, FBXO38, GSPT2, ARL6, UBE3C,
PPFIBP1, SPRTN, MAP4, C1orf74, TEAD1, AHCTF1, ATRN, CFAP97, CNTNAP3P2, AIDA, FBXO28, ITGB1BP2, PHKA1P1, TMEM181, TMEM33, FAM3C2P, MPRIP, FKBP14, RP11-203L2.3, TCP1, PKP2, RP5-1099C19.2, ALS2, BMAL2, ZMYM1
